3-beta-Hydroxysteroid Dehydrogenase Deficiency
Homo sapiens, SMPDB, Enrichment Map gene sets

Identifier: SMP0000718

Genes (11):
- AKR1C4 (aldo-keto reductase family 1 member C4)
- AKR1D1 (aldo-keto reductase family 1 member D1)
- CYP11A1 (cytochrome P450 family 11 subfamily A member 1)
- CYP11B1 (cytochrome P450 family 11 subfamily B member 1)
- CYP11B2 (cytochrome P450 family 11 subfamily B member 2)
- CYP17A1 (cytochrome P450 family 17 subfamily A member 1)
- CYP21A2 (cytochrome P450 family 21 subfamily A member 2)
- HSD11B1 (hydroxysteroid 11-beta dehydrogenase 1)
- HSD11B2 (hydroxysteroid 11-beta dehydrogenase 2)
- HSD3B1 (hydroxy-delta-5-steroid dehydrogenase, 3 beta- and steroid delta-isomerase 1)
- HSD3B2 (hydroxy-delta-5-steroid dehydrogenase, 3 beta- and steroid delta-isomerase 2)
